regulation of vascular endothelial growth factor signaling pathway
Mus musculus, Gene Ontology annotations

Any process that modulates the frequency, rate or extent of vascular endothelial growth factor signaling pathway.

Identifier: GO:1900746
Synonyms: regulation of vascular endothelial growth factor signalling pathway; regulation of VEGF signaling; regulation of VEGF-activated signaling pathway
Parent terms: is a regulation of signal transduction; is a regulation of cellular response to vascular endothelial growth factor stimulus
Regulates: regulates vascular endothelial growth factor signaling pathway
Child terms with annotated genes: negative regulation of vascular endothelial growth factor signaling pathway (13); positive regulation of vascular endothelial growth factor signaling pathway (13)
Aspect: biological process
Evidence codes: IBA biological aspect of ancestor; IDA direct assay; IEA electronic annotation; IMP mutant phenotype; ISO sequence orthology

Genes annotated directly (5):
- Cd63 (CD63 antigen): involved in, IMP PMID:23632027; IBA; IEA; ISO
- Tcf4 (transcription factor 4): acts upstream of or within, IDA PMID:20231428
- Ptp4a3 (protein tyrosine phosphatase 4a3): acts upstream of or within, IMP PMID:24403062
- Dll1 (delta like canonical Notch ligand 1): involved in, IMP PMID:19144989
- Tspan32 (tetraspanin 32): involved in, IBA

Further genes annotated to more specific terms (26):
- Adamts3 (ADAM metallopeptidase with thrombospondin type 1 motif 3)
- Adgra2 (adhesion G protein-coupled receptor A2)
- Adgrg1 (adhesion G protein-coupled receptor G1)
- Angpt1 (angiopoietin 1)
- Cadm4 (cell adhesion molecule 4)
- Ccbe1 (collagen and calcium binding EGF domains 1)
- Dab2ip (disabled 2 interacting protein)
- Dcn (decorin)
- Emilin1 (elastin microfibril interfacer 1)
- Grem1 (gremlin 1, DAN family BMP antagonist)
- Hrg (histidine-rich glycoprotein)
- Il12a (interleukin 12a)
- Il12b (interleukin 12b)
- Itga5 (integrin alpha 5 (fibronectin receptor alpha))
- Itgb1 (integrin beta 1 (fibronectin receptor beta))
- Itgb3 (integrin beta 3)
- Jcad (junctional cadherin 5 associated)
- Nr2f2 (nuclear receptor subfamily 2, group F, member 2)
- Pik3cb (phosphatidylinositol-4,5-bisphosphate 3-kinase catalytic subunit beta)
- Prox1 (prospero homeobox 1)
- Robo1 (roundabout guidance receptor 1)
- Sema6a (sema domain, transmembrane domain (TM), and cytoplasmic domain, (semaphorin) 6A)
- Smoc2 (SPARC related modular calcium binding 2)
- Spry2 (sprouty RTK signaling antagonist 2)
- Vegfa (vascular endothelial growth factor A)
- Vtn (vitronectin)
